Set: spermatid nucleus elongation (GO:0007290)
Species: Drosophila melanogaster
Database: FlyEnrichr library GO Biological Process GeneRIF Predicted zscore
Set type: genes predicted for the term from their co-expression with genes already linked to it

Genes (117):
Acam achi Ack Acp26Aa Acp62F ana1 Atg16 ATP7 bb8 bel betaTub85D bru1 capu Cdc7 Cdlc2 CG10298 CG14740 CG33791 chb CLIP-190 Clk cmb cnn Cp110 CSN1a
Cul3 cup CYLD Den1 Dis3l2 Drp1 Duba eIF4E3 endos Erk7 exu fab1 Fancm garz Gem3 gish hmw Hsp60C HtrA2 jar JIL-1 Kank Kap-alpha1 kat-60L1 kermit
Klp10A Klp59C Klp59D knon Lasp lilli Lkb1 lobo loqs MCPH1 mei-S332 mfrn Mgat1 mib2 mil Miro Mpc1 ms(3)K81 Mst77F mtsh mud Ntf-2r orb orb2 ord
park Pcyt2 Pen Pi4KIIalpha Pkd2 Prosalpha4T1 Prosalpha6T ProtB Prx4 Rhau RhoGEF3 Root Rtf1 Sac1 Sirt2 slmb Smurf sra Srpk79D Strip sws tant tilB tio toc
topi Topors Trap1 twin Ube3a Ubi-p63E Uch Ucp4C Usp47 Usp7 vis Vps8 Vrp1 wash Wee1 YME1L yuri
